Organism: Homo sapiens
Source: Harmonizome dataset DISEASES Text-mining Gene-Disease Association Evidence Scores 2025 (part 1 of 2)
Set type: disease
Association: gene-disease associations from automated text-mining of biomedical literature
Measurement: association by text-mining

Genes (5381):
ACE, CRP, INS, REN, ALB, AGT, IL6, EDN1, NPPB, AGTR1, NOS3, TNF, GPT, ACE2, LEP, IL1B, NPPA, ADIPOQ, NR3C2, PGF, APOE, TGFB1, F2, KNG1, F3,
APOB, CCL2, POMC, FLT1, IL10, PPARG, AKT1, PDE5A, SERPINE1, BMPR2, VCAM1, PTH, CST3, CD4, ICAM1, SLC5A2, IFNG, CXCL8, PLAT, VWF, IGF1, CYP11B2, GCG, APOA1, TNNI3,
DPP4, EDNRA, IL1A, MMP9, EPO, HIF1A, CKM, MTOR, CKMT2, CKB, MYH14, CKMT1B, KDR, CYBB, ATP12A, ATP4A, HSD11B2, ELN, XDH, GAPDH, GPT2, NOX4, ENG, TLR4, SELE,
MMEL1, HMOX1, PAPPA, ACTB, PXDN, CD8A, PXDNL, PIK3CG, MME, FN1, RETN, IL17A, PIK3CD, PIK3CA, PIK3CB, RETNLB, HMGCR, OXT, EDNRB, PPARA, IL18, PTGS2, PLG, GLP1R, SELP,
IL2, SIRT1, GPX3, IL4, MTHFR, PECAM1, GPX2, GPX5, TNNT2, GPX7, GPX6, GPX8, SLC2A4, CYP3A4, MMP2, NFKB1, WNK4, PPARGC1A, CASP3, INSR, DNAH8, MPO, AVP, JUN, MAPK3,
GHRL, TMPRSS2, NOX1, LDLR, LCN2, APLN, STAT3, AGTR2, RHOA, NOS1, BCL2, ADM, APOL1, SCARB1, PCSK9, TP53, ADRB1, FGF23, CCN2, PPIG, CALM3, ADRB2, ESR1, LPL, BDNF,
P2RY12, CALML4, CALML3, CALML6, CD36, CALML5, KIT, IRS1, SLC12A1, NCF1, CAV1, TIMP1, APP, ADD1, SHBG, KL, CD34, NPY, PRKACA, SLC12A3, PRKACG, WNK1, NLRP3, PRKACB, HP,
SERPINC1, CD68, CDH5, HAVCR1, SCARB2, TTR, FGF2, CRH, MGAM, ATP6AP2, SLC9A3, THBD, CYBA, SPP1, EGFR, MB, PRL, SRC, SI, NFE2L2, EGF, CXCL10, LEPR, LPA, CTNNB1,
STK39, MAOA, PTPRC, PIK3C3, TEK, NPHS1, CYP11B1, IL13, ADAMTS13, LGALS3, SMAD2, AFP, SMAD3, LGALS13, CYP2C9, CSF3, B2M, FGF7, IFNA1, CCL5, CYCS, TAC1, MAOB, NR3C1, CASP1,
C3, FGF5, FGF10, CYP17A1, DUOX1, SREBF1, EPHX2, PDGFRB, NAMPT, FOS, CSF2, PIK3C2A, FGF9, FGF4, UCP1, CCL3, PON1, TRPC6, CETP, EPAS1, OLR1, PRKG1, FGF20, JAK2, FGF18,
FGF16, FGF6, RET, FGF17, FGF8, FGF22, GDF15, ABCA1, FGF3, RYR2, SST, GNB3, ERBB2, FURIN, NPR1, ARRB1, BAX, CYP2C19, ALDH7A1, TLR2, KCNA3, CREB1, TAGLN, SOD2, LOX,
SGK1, KCNK3, SIRT3, ACVRL1, APLNR, FABP4, GSK3B, DDAH1, ANGPT2, NOS2, GJA1, ANGPT1, IL5, UMOD, KCNJ1, DDAH2, FGF21, ADRB3, CYP2D6, TTN, KCNJ5, ITGA2B, PTGIR, MC4R, PPARD,
CFH, CD274, KCNA5, CACNA1C, DUOX2, BCHE, HLA-G, CHGA, CXCL12, PRTN3, CSH1, ITGAM, SCNN1B, FOXO1, TXN, NOX5, FCGR3B, FCGR3A, CSH2, MYH6, ADAM17, CEACAM5, ARG2, F7, SCNN1G,
CTH, AGER, APOC3, CMA1, FLT4, APOH, CCK, NPHS2, ARRB2, FOXP3, IGF2, HAMP, UTS2, TIMP2, NCAM1, KEAP1, CCR2, ARG1, GSR, AHSG, AQP2, HMGB1, PTEN, NFKBIA, IFNB1,
ESR2, MMP1, PYY, CYP19A1, GJA5, UCP2, PF4, TRPV1, FTO, NPPC, HSD11B1, CYP1A2, BGLAP, PLA2G7, PTGS1, MYD88, NPR3, ANXA5, AMBP, STOX1, IL7, HSPA4, PNLIP, KLK3, HDAC9,
MMP3, NGF, COMT, VEGFC, NCF2, SLC2A9, IGFBP1, GDF2, PCNA, ACHE, RARRES2, CXCR4, TNFRSF11B, APOM, PDGFRA, SERPINA1, CD40LG, SLC6A4, IFNA2, ECE1, HGF, CBS, TRPV4, COL1A1, MYH11,
FBN1, NOTCH3, PTGIS, MAS1L, CD163, CCL4, MAF, MYH7, TH, FNDC5, CD19, FOXO3, RBP4, NEDD4L, RNLS, CACNA1D, MYOCD, SLC2A1, CSF1R, TJP1, GATA4, THBS1, SOD3, CCND1, LIPC,
CXCL1, GNRH1, PTX3, KRT7, IL33, BDKRB2, MGP, OGA, COL3A1, SYP, BMP4, LIPE, SCNN1A, BRAF, OCLN, GC, GOT2, PPP1R12A, CORIN, NR1H4, CYP3A5, HTN3, H6PD, CSN3, MYC,
MAPK8, ADIPOR1, PGR, EGLN1, TGFBR1, GCM1, AMY2A, UNK, MAPT, CTLA4, BECN1, SLC22A12, ALDH2, KLHL3, PNPLA3, ATP2B1, HSP90AA1, MYBPC3, AMH, ENPEP, ABCG2, HSPA5, G6PD, TNFRSF1A, LRP2,
HSP90AB1, AMY1B, HMOX2, TNFSF11, GNAQ, ROCK1, TG, TRPC1, SCN5A, IGF1R, SLC5A1, EDN3, IFNA17, CYP1A1, STAT1, MFN2, CASP9, ACTA2, ECE2, ELANE, AKR1B1, SMAD4, CYP4A11, TRPC3, CDH1,
AR, RPS6KB1, SDHB, GRK2, GIP, HBA2, ENO2, APELA, ABCG1, HLA-C, KCNQ1, CASR, KCNH2, NQO1, CDKN2A, FGFR1, HBA1, AHR, CX3CL1, PPBP, IFNA13, CTSS, IL22, ITLN1, IL15,
TGFB2, CCR5, IFNA21, VEGFB, COL18A1, F2R, IFNA6, IFNA10, IFNA8, IFNA7, SOD1, BMP2, IFNA5, IFNA4, IFNA16, IFNA14, TFRC, CD86, RYR1, NKRF, CD40, ABCB1, AGRP, RUNX2, SLC2A2,
ERVW-1, ADIPOR2, NTRK1, FGF13, TGFB3, HTN1, F8, VIP, KCNMB1, EIF2AK3, AMY2B, ABL1, NF1, CD44, MSTN, ALK, FABP3, HCRT, XPR1, IRS2, SNCA, SLC9A1, IGFBP3, MMP12, APOA5,
MRC1, SMAD9, TLR3, SLC12A2, FFAR2, SNRNP70, PRKCA, EGR1, KLF2, DNM1L, IKBKB, FABP1, TLR9, S100B, KLF4, GRK4, H3C12, DNTT, BTK, SRF, CYP4F2, LTF, PSEN1, PDE4A, VEGFD,
H3-4, H3C13, RGS2, CLU, H3-5, H3-3B, CUL3, CD80, CD38, TCF7L2, ITGAX, FASLG, COL1A2, PDCD1, BSG, TFAM, BCL2L1, TLR7, FBL, CP, SOCS3, ADD2, SREBF2, DNMT1, MMP8,
CXCL9, PDGFB, KLK1, TFPI, CYP2C8, CTSL, EIF2AK4, CD28, CYP27B1, ATP1A1, GJA4, ATP2A2, BMP7, HTR2A, CYP2J2, FLT3, IDO1, NPR2, FGR, TXNIP, PARP1, CD63, NOTCH1, GLS, KRAS,
CX3CR1, FFAR3, ITGB3, TGFBR2, HLA-B, IL6R, IL1RN, PLAU, PAPPA2, TRIM21, SMAD7, LRTOMT, GLB1, ATP1A4, ESM1, CASP8, GLS2, ARNT, CFB, PRKD1, TBX4, GPER1, SDC1, ITPR1, AVPR2,
PNMT, DBH, ATF6, CCL11, SELL, EDN2, POSTN, PKD1, ADRA1A, THY1, ITPR3, CDH17, GSTM1, JAK1, ANGPTL4, APOA2, LCAT, ADD3, KCNMA1, WT1, MIF, HTR1A, MMP7, NT5E, BACE1,
IL1R1, MUC1, ADRA1D, SCD, NEFL, CLDN5, MAPK14, A2M, DRD2, ROCK2, MYL2, PNPLA2, SLC6A2, PER2, PTPN1, COL4A1, PROM1, KCNJ11, LMNA, CYP2E1, ALPP, IAPP, IL9, BDKRB1, CACNA1H,
CEBPA, ANPEP, PDE3A, CTSB, ABCC8, KCNJ8, ATP2B3, CSF1, MAPK1, PTGER4, C4A, STK24, HTR2B, TPO, SERPINF2, GFAP, PLA2R1, SDHC, AIF1, CDC42, BMP10, AXL, CYP2B6, CD9, MPST,
PKM, MAP2K1, HSPB3, OPTN, PIEZO1, UCP3, GGT1, GCK, SLCO1B1, C11orf65, PKD2, G6PC2, CYP7A1, KCNJ2, NR1I2, STUB1, OXSR1, CFTR, SLC8A1, NRP1, ATG5, CRY1, SH2B3, HBEGF, TNFRSF1B,
TMEM37, AGTRAP, GP1BA, ERN1, MAP3K5, GATA3, MLXIPL, NFAT5, SYNPO, G6PC3, TIE1, UGT1A6, SAA1, GGTLC3, UGT1A4, HLA-A, CTRB1, WNK3, CPT1A, LTA, ANO1, GLA, PF4V1, ERVFRD-1, F10,
ITGB1, CTRB2, JAG1, IGFBP7, CTRL, EP300, DICER1, GPX4, CFD, PINK1, TRPM7, VASP, PLIN1, CD46, TBL1X, CD55, MFN1, PSEN2, HLA-DRB1, DNMT3A, ALPL, TIMP3, CHI3L1, CADM1, STIM1,
ATP1A3, SERPING1, CYP24A1, UGT1A1, NCF4, FASN, CLOCK, IL3, KCNN4, KCNN3, PPIA, SDHD, VTN, ITGB2, TGFA, TRPM6, IL2RA, XBP1, PRCP, KLKB1, NFATC3, SAA2, UGT1A10, KHK, SLC6A3,
STK11, ADRA1B, MMP14, VKORC1, HTR1B, PTGER3, UGT1A8, HPRT1, GUCY1A1, SIRT6, GDNF, SERPINA12, UGT1A7, NOX3, TM6SF2, CAV3, ADAM12, APOC2, MT1E, CXCR3, FCGRT, MYH9, DCN, MTR, SPHK1,
TRPC4, MET, PRF1, OXTR, EIF5B, CD5, ADRA2B, ACOX1, ANGPTL3, MBL2, CYP11A1, SLC22A8, LRP5, BCR, PDK4, FIS1, COL4A3, MAP1LC3B, GZMB, ACVR2A, EPRS1, S100A4, ORM1, TRAF6, HSPB1,
TIMP4, SMTN, RELA, SNAI1, NFE2, HSD3B1, CAMK4, ADORA2A, LRP1, ADA, SLC22A11, CCR7, CALCRL, CRY2, TRH, GSDMD, RAPGEF3, SLC3A1, TRPA1, AQP1, DLL4, CTSG, SERPINA6, BLVRA, EIF2AK2,
DDIT3, ATM, KITLG, LIPG, PCSK5, HPX, NTRK2, CXCL11, SLCO6A1, PTK2, EPHA1, P2RY1, ALOX5, HDAC1, F5, CXCR2, HTR2C, PHACTR1, ULK1, TNFSF13B, IDE, GPBAR1, MCU, CD69, ATG7,
LNPEP, ADRA2A, IGFBP2, HBB, IRF3, SERPINB2, HDAC2, VIM, KRT20, ADAM10, FGF1, REL, TPM1, FGA, HDAC4, TERT, FST, SYK, CDKN1A, RNF213, IDO2, TSC2, CD59, THPO, HNF1A,
CYP1B1, HNF4A, ORM2, CD81, VCL, CNN1, FSTL3, PODXL, BRCA1, GCH1, CDH2, CEL, MEST, MMP13, CTSD, SDHA, CALCR, TPH1, VDAC1, KCNB1, BNIP3, ACTA1, CD2AP, KISS1, CALR,
SERPINF1, RAPGEF4, IL11, ACTC1, PDGFA, CCL20, MC3R, PTGDS, ARMS2, DUSP1, EGLN3, PAEP, GH2, TBXA2R, RAG1, LAP3, LIF, ACO1, SP1, CDK4, SUCNR1, HSPB2, PRDM16, SLC2A5, KLK2,
CUBN, IRAK1, P2RY2, PPIF, STAT6, NOXA1, CRHR1, EGLN2, NR1D1, OXCT1, IL33R, MAPK11, POTEF, TBX5, CYP4F3, SLC2A3, PROCR, CCL7, COL4A2, CFHR1, TET2, NR1H3, PANX1, ERV3-1, SRY,
OPRM1, DKK1, TRPM4, PTGES, PDPN, STAT5A, SIRT2, FOXF1, CXCL2, HIF3A, CYP2R1, SPARC, TRPV5, SELPLG, ALPI, SLC4A4, CMKLR1, EPOR, STAT5B, NTS, CS, DROSHA, MYL12B, SELENOP, FCGR1A,
PDE4D, MCAM, SORT1, FLNA, RAMP1, PPARGC1B, GAST, SOST, SFTPD, F11R, MAPK13, GUCY1B1, TGM2, TXN2, PDYN, CDX2, IFIH1, GHR, PITX2, CAMK2G, LGALS1, PRKCB, ENTPD1, GH1, CDK2,
SLC35A2, RGS5, FABP2, MAPK7, KRT18, CEBPB, PPP1R3A, LHCGR, ITK, GJC1, ALOX15, HTRA4, MYOM2, RAMP2, BGN, DHFR, WNT5A, ATP13A3, RAD51B, MAPK12, SHH, HPGDS, PPP6R3, FCGR2A, C5AR1,
PTPN11, PPY, ANXA1, MTTP, UGT1A9, DNMT3B, FGB, RAC2, C4B, GP6, KRT76, APOA4, SQSTM1, AKT2, CYP2C18, AGO2, RHO, CPB2, CYP21A2, KCNE1, MDM2, SOX17, HFE, GNA12, NKX2-1,
CXCL5, NKX2-5, STAR, CTF1, GAD2, NRF1, HSPD1, MAS1, CACNB2, CARTPT, SFTPC, BIRC5, PAX8, ACO2, HCAR2, NPC1L1, CXCL16, KCND3, CLCNKB, ALPG, CLTRN, PTHLH, SERPINA3, TAC3, RAF1,
SLC26A4, ILK, GATA2, S100A12, IL16, MMUT, APOC1, CDKN2B, ENPP1, HCN4, S1PR3, ACACA, SHC1, HDAC3, TBP, NFATC1, PREP, NEDD4, PRKN, CD27, CYP27A1, PPP1R14A, LDHA, CAV2, ENTPD2,
SLC18A2, CD209, TREM2, FBXO32, PRKAG2, CLDN1, TLR8, UGT2B7, SMAD6, BCL6, PI3, CREM, MEF2C, ACSL1, CNR1, HSPG2, ATF3, CLDN7, DGKE, C1S, CAMP, ATF4, MTNR1B, HSPA1B, MYL3,
IL7R, CNNM2, GLRX, DGAT1, GNLY, ANXA2, MEF2A, TBX21, TLR5, CDH13, PER3, NOXO1, KLF5, FADS1, S1PR2, EZH2, MC2R, RASA1, PKHD1, IL17F, TRPC5, ACTN4, GNAS, CPT2, TSG101,
HADHA, NTSR1, DIO2, PLIN2, GCLC, CFL1, F11, MYLK3, PTGER1, THBS2, PLA2G2A, POU5F1, RGS4, LRP6, CHUK, ACADM, ABCG5, IDH1, COL4A4, PTK2B, CDKAL1, TNFRSF10A, GSTP1, FAS, PRSS8,
GHRH, FGFR2, ESRRA, SLC22A6, HLA-E, LBP, MBP, KAT2B, ERBB4, PLTP, RPTOR, GUSB, CFI, NRAS, HAVCR2, SAG, NR4A1, COX4I1, CFHR3, SLC4A5, SMAD5, IDH2, TYK2, NLRP1, COL4A5,
OSTF1, GRK5, NFATC4, CLCN2, BCL2L11, PLA2G4A, PDGFC, PFKFB3, CFL2, AIM2, DHFR2, GRIN2B, CD1D, PLEK, ABCG8, MRS2, RBFOX3, TFEB, MRGPRD, LYVE1, FKBP1A, PROK1, PPP1CA, ROS1, VLDLR,
MYLK, ORAI1, CCRL2, CFHR5, C5, ENHO, ITIH4, SIRT7, ARHGEF1, FKBP5, ADORA1, RLN2, HSD3B2, CHAT, FYN, TLR1, JPH2, TNFSF12, IKBKG, EFNB2, FCGR2B, AVPR1A, CDKN1B, KLRC1, ABCC6,
CD47, FBLN5, SFTPB, CA9, MAP1A, IRF7, MSX2, GRP, BMPR1B, EXOSC10, FUT4, ABCC2, ID1, FAAH, NOTCH2, MFF, SOCS1, KIR2DL1, TMEM127, PARK7, ACLY, FADS2, ASIC2, CREBBP, KCNQ4,
TMC6, CD1C, ADRA2C, PAX2, TMEM11, VCAN, IGF2R, SOX2, CCN1, TYR, AGXT2, CCR1, CAPN1, WNT4, RXRA, TNFSF10, NELFCD, F9, GDF11, LY96, DLG4, CDKN1C, PLEK2, ANGPTL8, JAK3,
FFAR4, ITGA2, SOX9, RAMP3, CXCL13, ITGA1, MYL9, RXFP1, ZFHX3, CANX, CPT1B, FMO3, CA2, SERPINA7, VHL, LAMP2, TBXAS1, ACVR1, ALOX5AP, GRB2, CDK5, TSPO, CD33, KLB, ALAD,
KLF15, GATA6, HDAC6, MMP10, RHD, CIDEA, SLC30A8, CACNA1G, DDC, CISH, DRD1, NLRC4, IRF1, PDE1A, CCNA2, FLNC, CSRP3, S1PR1, ULK4, GSN, CCNL2, ITGAL, B3GAT1, ELAVL1, KCNJ10,
TNFRSF8, GAS6, HMBS, UTS2R, SLC11A2, C3AR1, CALD1, EIF2S1, CCL18, SLC27A1, BMPR1A, H2BC21, HLA-DQB1, NRG1, CCR6, HNF1B, SLCO2A1, BMP6, FGFR4, SSB, FGF19, ADORA2B, NFATC2, KCNK9, CCL21,
KRT5, HRAS, LAMP1, EPHB4, SP7, ACP5, CALB2, PXN, GHSR, MTRR, PSG1, DLK1, SUCLG2, ADCY5, ACOX3, ACAN, MMACHC, PRDX2, CYP2A6, LIPN, MBOAT7, LOC102723407, ANXA8, SCT, TBC1D4,
BRCA2, CD79A, PRKCE, AOC3, TRIM32, KRT19, TARDBP, CEBPD, DEGS1, SH2D3A, LPXN, ETS1, IL37, NES, PSG2, TLN1, ITGAV, XIAP, DGAT2, FAP, MRTFA, SMPD1, MCL1, CLCNKA, KAT2A,
CD2, CES1, RCAN1, CAMKK2, MOG, MASP2, BIN1, ABCC4, PCK2, SLC47A1, PFAS, SLC7A1, HADHB, CACNA1S, SCGB1A1, TWIST1, HBD, SLC22A2, MYOD1, ESAM, KCNJ16, ANK1, TAGLN2, PSG9, GCLM,
ZEB1, MEN1, CACNA1A, CDK1, PCSK1, HDAC5, DMD, IL4R, OSCAR, TSHR, YWHAZ, GCGR, RRM1, KLRD1, HLA-DQA1, ACVR2B, NR0B2, MAGEH1, NPAS2, NOD2, KLRK1, PLAUR, MFSD2A, KIR2DL4, RGS6,
TRIM63, PDE3B, KCND2, PSG8, ALDH18A1, TCHP, RPS6KB2, ICAM2, XPO5, PIK3R1, TRPV6, SIRT4, SORD, CD276, PYGB, CRYZ, CCL8, SLC6A19, NUCB2, ITGA5, WNT3A, FMR1, FOSB, UGT2B4, SDC4,
IL17RA, PDE1C, YAP1, CCL17, SPHK2, LAG3, SULT1A3, EIF4EBP1, P2RX1, CRHR2, PTPRN, THSD7A, RPS6KA1, SCN10A, CGAS, H2AC20, LYN, IGFBP5, HRH2, UGT1A3, MGLL, APAF1, RPLP0, DGCR8, SULT1A4,
TXNRD1, LRP8, SDHAF2, H2AC18, HAND2, CXCR1, LOXL2, EPHX1, SIRT5, GAL, CFP, GYPA, NR2F2, PGC, ABCB11, CCL22, MAP3K7, RAC1, SLC17A1, LCK, UCN, PYCARD, TBK1, CHRM3, FUT2,
UGT2B15, TCF21, GREM1, KCNA2, RBM20, SERPIND1, UCHL1, WNT1, ADM2, PCK1, CXCR6, OGN, IFNAR1, BRD4, ITPR2, PRDX1, ARF3, FKBP1B, CCL19, SLC27A4, SNAI2, PSG7, CGB5, PON2, PDCD1LG2,
HSP90B1, BSND, FOXO4, EZR, SORL1, FUNDC1, STAP2, CD200, UGT2B10, TPM3, PKP2, MECP2, KCNQ5, CTSC, SHROOM3, RABIF, ERAP2, HSPB6, CEACAM8, INF2, TAGLN3, ABCA3, CA1, CTSK, CHIT1,
MPL, ATG12, ADAMTS7, E2F1, HTRA1, SIGMAR1, SCIN, ACR, NR5A1, RGS16, TRPM8, C1R, LUM, GIPR, SLCO1A2, SPRED1, RICTOR, RGS12, SLC34A1, MUC5B, CD1A, ATP2B4, CAVIN1, SLC40A1, GATA1,
THBS4, DSP, PADI4, FOXM1, AANAT, ATP7A, RGS1, PDCD4, SPTLC2, APCS, VGLL1, LMNB1, AOC1, PRKCZ, SLC22A3, RGS21, GCKR, TXNRD2, P2RX3, ENPP2, UGT2A2, CPN1, RGS10, ARMC5, FFAR1,
HTR1D, GRN, TREM1, PIWIL1, RAP2B, PLEKHA7, CTSA, UGT2B11, TNFAIP6, FPR2, PGK1, CAPN10, CSK, TDO2, LILRB1, TACR1, OSM, SECISBP2, UGT1A5, HSPA8, AQP3, RGS11, DPAGT1, PIWIL4, MYB,
ADCY6, RIPK1, AQP7, TNFRSF10B, PYGM, MAP1S, RGS18, GRIN2A, RGS8, TMSB4X, SLCO2B1, RELB, PYGL, AREG, RGS7, TNFRSF25, MERTK, MYOG, CYB5A, ITGA4, MFGE8, COL5A1, RHOB, PLA2G10, ESRRG,
PRKCD, TOMM40, KRT8, UGT2B17, MIEF2, SLC17A3, TUG1, PTGDR, PSRC1, MAP1B, RGS13, CLCA2, YY1, FGG, CA4, UGT2B28, PICALM, ENO1, P2RX7, HSD17B1, PDGFD, SIGLEC6, PCSK6, SPN, RBPJ,
UGT2A3, PSG4, SLC39A8, AFM, SPTLC1, P2RX4, SPTLC3, PMCH, MX1, LBR, PDX1, SERPINA4, IL6ST, TNFAIP3, ADH1B, CLEC4M, CCNB1, ODC1, CCNA1, ERBB3, RGS19, CD74, HK2, NANOG, FSTL1,
CAST, RUNX1, KIR3DL1, LALBA, CLCA4, SESN2, BMP1, ACTN2, BAG3, MAP2K3, CPT1C, HAS2, SLCO1B3, SMARCA4, PON3, CD1B, SIX2, NPY2R, ERAP1, PIEZO2, CDK6, FH, TSLP, FTH1, PSG11,
ADCYAP1, TLR6, SLC1A5, ISL1, GLI1, STAT4, CCL13, RORA, PRDX3, KCNE2, ADAMTS4, CENPB, NOTCH4, SPTB, IGFBP4, P4HB, LGALS14, ALMS1, ABCC9, SUMO1, RGS20, HEY2, CALB1, DES, ABCA7,
KCNJ3, PPP3CA, GADD45G, PRKAR1A, XCR1, METTL3, KIR2DL3, RIPK3, GLUL, BNIP3L, P4HA1, ACSL4, ARHGAP42, GK, CD1E, KCNK2, CRHBP, NR4A2, ASPG, LIMK1, ANG, P4HA2, KLK15, COL17A1, HARS2,
SSTR2, PLCE1, FOSL2, LYPLAL1, EPCAM, TPMT, B3GAT2, SMPD2, ASXL1, DSG2, H4C6, CD24, RGS17, PFN1, FSHR, AQP5, RHEB, PC, CD83, HSH2D, MLYCD, ICOS, FGFR3, BHMT, ACRV1,
GATM, TLN2, PRMT1, CSN2, HTT, CYGB, PAX5, F13A1, LDLRAP1, NAPSA, ARHGDIA, IRF5, LTA4H, CNTF, CXCL6, SIM1, BHLHE40, TRPV2, HMGA1, AZGP1, IFNAR2, ACVR1B, SLC26A6, PCSK7, MSR1,
NOG, VIPR1, STC1, HSPA1A, HSD17B13, GP9, AGRN, CLCA1, FBN2, ALPK2, MSN, MAPK9, ABCC1, CPB1, DEFB4A, APOD, VIPR2, DNASE1, PCSK1N, SLC22A9, CLCN3, SLC12A5, LZTFL1, AKR1C3, PLCG2,
SLC15A1, KDM1A, NTF3, CACNA1E, SLC22A1, NTN1, GNA13, FBLN1, HCRTR1, THRB, ARHGEF12, TGFBR3, MIEF1, ACKR2, TET1, CYP3A7, SLC38A1, SLC38A2, TMEM18, SAA4, CTSV, CD52, HHEX, GK2, LOXL1,
TSC22D3, SEMA3A, CCR3, SCNN1D, EFEMP2, ACADL, MEOX2, FLNB, SLIT3, LGALS9, LAX1, HPGD, GATA5, EEF2, HMGCS2, MUC5AC, CELSR2, KDM6A, SLC6A6, TBX1, P2RX2, CDKN3, IRF4, TYRP1, PLCG1,
DHCR7, MLKL, TOMM20, PEAR1, EGFL7, SH2D3C, INHBA, RYR3, LPAR1, TCF4, PTGFR, TCF20, FOXC2, PLAC1, TNFRSF9, MASP1, LPIN1, PDE7A, S100A6, PNMA3, NR1I3, ABCB4, LGALS3BP, AXIN1, TFAP2A,
IGF2BP2, AKT3, ACTG1, CD99, SLC12A6, MAVS, SMURF1, TJP2, AVPR1B, PLCD3, IL23R, PTS, INSIG2, LVRN, CLCN6, GTPBP1, GREM2, PTPRO, IFNL3, CYB5B, PRSS2, APEX1, FADD, OGT, LGALS4,
HRH1, IL3RA, CXCR5, LTB4R, ASS1, PRKAA2, CD99L2, NOS1AP, TFPI2, GGCX, STAT2, AQP9, CD22, KCNIP2, NCOR1, GFPT1, RBL2, GUCA2B, S100A8, AOX1, SIGLEC1, PPP3R1, SPI1, S1PR5, TBX3,
C1QTNF9, ANGPTL2, GRIA1, CCN3, HLA-DQA2, MEFV, ARHGEF11, HEY1, CABCOCO1, SOX10, ISG15, SRXN1, MYF5, NGFR, AGFG1, OGG1, SERPINH1, FOXC1, PENK, KCNK5, CNTNAP2, BBS1, ITGAE, SFRP5, DLL1,
NFU1, COL8A1, RDX, MDK, SLC4A7, CXCL3, GPR55, SLC41A1, MSRA, MYOC, SLC6A20, UCN2, PDE4B, OPA1, RARA, HSPA9, FCN1, RBM8A, SOX3, CLCN5, PTN, LYZ, GLO1, COMP, NF2,
IRAK4, HOXA10, SLC4A8, SYN1, GAD1, SLC22A7, ISCU, SLC3A2, CASP7, H4C7, ADCY3, CIDEC, FPR1, C1QTNF1, SOAT1, CTCF, ATG16L1, SDF4, CACNA1B, LEF1, NRG4, SP6, RO60, IREB2, OPN4,
OMA1, CFLAR, ORAI2, FCN2, SLC2A12, FOXA2, CAPN2, STIM2, GSTM2, PFKM, ALAS1, MAP2K5, ADAMTS3, CERT1, NPY1R, GABARAPL1, COL6A1, TRPV3, SLC5A11, ZEB2, ID3, RRM2, CLEC7A, SLC30A10, PSMA7,
SLC39A12, P2RY6, LPCAT3, MRPS7, ADORA3, DENR, FABP5, DUSP12, C1QTNF3, WNT2, PTBP1, TNC, AAK1, GOLPH3, IL1R2, IL31, SLC1A2, NCR1, PRNP, EIF4E, GSTA1, PDK1, ACACB, SCN9A, CHRM2,
ALOX12, TNFRSF13B, C1QA, HSD17B3, GFPT2, PDE1B, F12, SLC38A4, MGMT, IL19, MCAT, HBE1, IL32, PSMB8, MYL4, KISS1R, IFITM3, MLH1, WNT11, SELENBP1, SLN, PHGDH, PRKG2, ACKR1, PIK3R2,
ADAMTS1, GPC3, PTPN22, LRRK2, KIF6, ASL, SYNPO2L, RPS6, SULT2A1, PAX6, ACVR1C, POR, PSMD5, SERPINE2, COX4I2, LIFR, SLC27A2, TRPM3, MYADM, DKK3, ACADVL, GUCY2C, NT5C2, PDE9A, ANKRD1,
NR4A3, PAH, HMGCS1, AS3MT, PRKAA1, MAP4, ATP1B1, SLC16A1, DHRS11, TYRO3, SELENOS, PSG3, TSC1, UBE2K, LILRB2, GANAB, ENTPD8, SLC2A10, DDR2, CD7, LTBP1, CACNA1F, SLC4A1, SLC22A4, PNOC,
HADH, PSG6, GSK3A, SLC25A19, INHA, CALCA, PPP1CB, ANK2, ZPR1, ICAM3, CACNA1I, SLC15A2, CALCB, CHEK2, DIABLO, FCN3, INPPL1, FGD3, GPR75, ADCY8, ADAMTS5, PLCB1, TACR3, RND3, NOD1,
ACSS2, TBX2, CASQ2, TRAF3, CR2, RHOBTB1, HDAC8, FRZB, TRPM2, YIPF1, TF, S100A1, EOMES, NLRP12, ZNF699, EPB41, PROX1, SLC7A5, ANGPTL6, RHAG, SMURF2, NCOR2, ARSL, ITGA8, RELN,
KCNN2, INSIG1, HMGA2, SLCO4C1, SIRPA, FGD1, P2RY4, PNMA2, ATG3, RPS6KA3, MDH2, TNFRSF13C, KLRC2, NFIL3, HBG1, TNFRSF12A, ADH5, USF1, PPIB, AMPD1, LIPA, CITED1, KLRB1, PZP, ADAMTS9,
PTPRB, AASDH, FUS, SERPINA5, SLC47A2, EBF1, NPM1, CTNS, AIRE, GNRHR, GABARAPL2, NTF4, CAMK2D, S100A9, IFNL1, SOS1, CCL24, RBX1, PVALB, GRIN1, IL1RAP, CHIA, IL18BP, TRIB1, OAS1,
TCAP, THOP1, GAP43, S100G, CLASRP, PLOD1, MYL7, SHPK, PTAFR, MYBPC2, SLC9A2, CCN4, SLC29A1, DAPK3, JUND, WNT7B, COL5A2, SLC16A3, SH2B1, AMPD3, CCND2, PTH1R, CTNNA3, DIO3, ASMT,
MED13, MSH2, DUSP5, NFKB2, AGPAT2, TNFRSF4, YBX1, DNAJB1, PRDX5, LGI1, ID2, PLD2, MFAP5, CCR9, KCNA4, GRM5, DPP3, AKAP1, NUBP2, COL6A3, SLC2A8, ATP5PF, BBS2, PIR, ADK,
CASZ1, FTL, S100A10, HRG, MAP1LC3A, KCNQ2, EFEMP1, PDE11A, SLC22A5, FOXD1, PROC, DPP9, GADD45A, JMJD6, INPP5D, CMIP, PLPP3, IL18R1, BMP8B, LTBP2, MLN, KCNC1, CRYGC, SCAF1, CA6,
TIRAP, CLDN2, PEPD, SLC34A3, SP3, TAS1R3, GNA11, ALCAM, ORAI3, TXNDC9, SRSF1, SLC26A3, CYB5R3, SLC7A11, TEAD4, HCK, GSTO1, SETD2, KYNU, NPFF, DSC2, MSH6, TYMS, RGN, IL2RB,
HDAC11, DFFA, FXYD2, RPL13A, GPIHBP1, PRKCH, TCF15, KDM6B, RORC, RNPEP, ADA2, ENTPD3, TET3, DHX58, SULT1B1, NCOA4, SLC20A2, EFNA3, SLC5A8, SLPI, AMPH, NEGR1, FBLN2, SLC16A2, CASP2,
EFNA5, TOP1, SLC29A4, PRKD3, PKLR, GNPTAB, DHODH, SULT1A1, LY86, PTGDR2, SULT1C4, ROBO4, SLC1A3, CAGE1, NGB, MYOZ2, RPS6KA2, CCL1, CLDN16, PROS1, MAPKAPK2, PHLDA2, MUSK, GUCY1A2, CD247,
GRIP1, TMPRSS4, P2RY11, RAB5A, ZFPM2, BPIFB4, IFIT1, AZU1, CA3, MC1R, DDIT4, PIP, FOLH1, SOX6, RAB11A, AOC2, APPL1, ACAA2, ALYREF, PTCH1, RPL32, GZMA, CHEK1, SEPTIN8, TIGIT,
SULT1C3, PDK2, AHRR, PEG10, DACT3, MICU1, PEMT, FOSL1, FDFT1, PRSS3, ADCY10, IBSP, ATP1A2, COL2A1, TBX20, MTHFD1, SAA2-SAA4, SFRP1, KCNK1, UBE2S, SLC22A13, ELF5, ASIC1, DRD4, TFAP2C,
FXYD1, NPY5R, S1PR4, CNR2, TRADD, PDZK1IP1, PHOX2B, PMS2, LIM2, ATG14, METRNL, RB1CC1, SPRY1, ZNF77, SEPTIN3, GPC1, DAB2, ALAS2, ACKR3, CR1, ASAH1, VAV1, PROK2, PRKD2, BMX,
NCK1, PLAGL1, DEFB1, CUTC, SLC12A7, KLF6, CLIC4, MAP2K4, PDIA3, PDPK1, PPP1R3B, SARS2, VEZF1, WNT10B, AXIN2, ATG13, ERFE, SORBS1, SDCBP, HABP2, GCAT, H2AX, GJB6, NID1, IHH,
AMPD2, TOR1A, SLAMF1, EREG, RASSF1, IER3, JAG2, CRYAB, ANGPT4, VAV2, PDE2A, POLDIP2, NCAN, CLDN4, SFRP2, PTGES2, BSCL2, STAG1, MKI67, GPR35, DRD3, LCT, ASIC3, DST, LRPAP1,
CTTN, SPON1, DSG1, PLCB3, EHMT2, SFRP4, SYNE1, TPT1, SLC9B2, TCF3, EPHA2, DPYD, AHCY, CA12, OSTN, AGXT, SV2A, LPAR3, ASPH, SLC24A4, IL17C, SETD7, TNFSF4, TMEM26, IMMT,
SLC10A1, SCUBE1, MYCN, PLK1, ATXN2, FLT3LG, TRIB3, PDLIM5, IRF8, AURKB, CHGB, NFKBIB, SALL1, GPR18, ABHD5, MBTPS1, SNAP25, ATP5F1A, SLIT2, MMP28, WNK2, PI16, PCLAF, CCL27, CNDP1

Set: Hypertension
Persistently high systemic arterial BLOOD PRESSURE. Based on multiple readings (BLOOD PRESSURE DETERMINATION), hypertension is currently defined as when SYSTOLIC PRESSURE is consistently greater than 140 mm Hg or when DIASTOLIC PRESSURE is consistently 90 mm Hg or more. (Experimental Factor Ontology, EFO_0000537)
